Set: axonal growth cone
Species: Homo sapiens
Database: Harmonizome dataset GO Cellular Component Annotations 2023
Description: The migrating motile tip of a growing nerve cell axon. (Gene Ontology, GO_0044295)
Link: http://amigo.geneontology.org/amigo/term/GO:0044295
Set type: cellular component
Association: gene-cellular component associations from curated gene annotations
Measurement: association by literature curation

Genes (16):
- C9orf72 (C9orf72-SMCR8 complex subunit)
- COBL (cordon-bleu WH2 repeat protein)
- DCC (DCC netrin 1 receptor)
- FKBP4 (FKBP prolyl isomerase 4)
- FLRT3 (fibronectin leucine rich transmembrane protein 3)
- GPM6A (glycoprotein M6A)
- HSP90AA1 (heat shock protein 90 alpha family class A member 1)
- HSP90AB1 (heat shock protein 90 alpha family class B member 1)
- KIF5C (kinesin family member 5C)
- L1CAM (L1 cell adhesion molecule)
- MYO9A (myosin IXA)
- NEO1 (neogenin 1)
- OLFM1 (olfactomedin 1)
- RTN4R (reticulon 4 receptor)
- SHTN1 (shootin 1)
- TAOK2 (TAO kinase 2)
